Organism: Danio rerio
Source: FishEnrichr library GO Biological Process 2018
Set type: genes annotated to a Gene Ontology biological process

Genes (19):
- arhgap17a (Rho GTPase activating protein 17a)
- arhgap17b (Rho GTPase activating protein 17b)
- arhgap44b (Rho GTPase activating protein 44b)
- epoa (erythropoietin a)
- epob (erythropoietin b)
- eps8a (EGFR pathway substrate 8, signaling adaptor a)
- eps8l1b (EPS8 signaling adaptor L1b)
- eps8l3a (EPS8 signaling adaptor L3a)
- eps8l3b (EPS8 signaling adaptor L3b)
- inf2 (inverted formin 2)
- madd (MAP-kinase activating death domain)
- mmd (monocyte to macrophage differentiation-associated)
- rhoab (ras homolog gene family, member Ab)
- sh3bp1 (SH3-domain binding protein 1)
- shoc2 (SHOC2 leucine rich repeat scaffold protein)
- si:ch211-114m9
- spry1 (sprouty homolog 1, antagonist of FGF signaling (Drosophila))
- spry2 (sprouty RTK signaling antagonist 2)
- spry4 (sprouty homolog 4 (Drosophila))

Gene list: regulation of Ras protein signal transduction (GO:0046578)
